Organism: Mus musculus
Source: miEAA, miRWalk GO mature

microRNAs (4):
mmu-miR-340-5p, mmu-miR-223-3p, mmu-let-7b-5p, mmu-miR-9-5p

microRNA set: GO0042744 hydrogen peroxide catabolic process
